regulation of gastrulation (GO:0010470)
Danio rerio, FishEnrichr library GO Biological Process GeneRIF

Set type: genes linked to the term through PubMed papers that mention both

Genes (10):
192346, casp3a, cers2b, crhb, dvl2, ezh2, gbx2, lurap1, net1, ppp1r12a
